# aspartate metabolic process

Organism: Danio rerio
Source: Gene Ontology annotations
Aspect: biological process
Evidence codes: IBA biological aspect of ancestor

The chemical reactions and pathways involving aspartate, the anion derived from aspartic acid, 2-aminobutanedioic acid.

Genes annotated directly (1):
- ddo (D-aspartate oxidase): involved in, IBA

Further genes annotated to more specific terms (2):
- got1l1 (glutamic-oxaloacetic transaminase 1 like 1)
- got2a (glutamic-oxaloacetic transaminase 2a, mitochondrial)

Identifier: GO:0006531
Synonyms: aspartate metabolism
Parent terms: is a amino acid metabolic process; is a dicarboxylic acid metabolic process
Child terms with annotated genes: L-aspartate biosynthetic process (1); L-aspartate catabolic process (1)
